Organism: Homo sapiens
Source: Harmonizome dataset GO Biological Process Annotations 2015
Set type: biological process

Genes (455):
GRB10, PIN1, NPRL2, NIFK, ATP5IF1, CAMSAP3, APOE, MAPK7, ANGPT1, PLK1, GPS1, YWHAE, GFRA2, DYNLL1, IGF1, PLEK, CAV1, RBM26, NHERF4, NPR3, PSMD10, PPM1F, UBASH3B, TRIM27, IGF1R,
CDK5RAP3, CCDC8, ERRFI1, PTEN, RRP1B, DUSP4, PPP2R5A, MIDN, DUSP18, GRM3, CSRNP2, ADARB1, CDKN2C, PPM1E, IGFBP3, EDNRA, MBIP, PPP1R1C, GREM1, DUS2, SNX25, RGS3, FBXO7, TP73, SOCS7,
ZFYVE1, HPN, CHORDC1, COX11, WNK2, EDNRB, ITCH, PLPP3, SMAD6, IFT54, CDK5RAP1, HDAC3, PPP1R16B, CSK, RPS6KA6, THY1, IL6, SFN, SPRY2, AIDA, LDLRAD4, PRKAR2B, SNX6, DUSP21, SOCS6,
TRIB1, HEXIM2, PKIG, LEMD2, SERPINB3, SOCS4, PPP1R36, NCK1, BMP4, TSC2, CTDSPL, KAT2B, GABBR2, IBTK, DRD2, CDKN1B, PTPRR, MAS1, FARP1, SLC27A1, CDA, PRKCA, ADIPOQ, MECOM, NCKAP1L,
SOCS1, GNAQ, PBK, LRP5, RABGEF1, DUSP7, ATG14, RHOH, CAMK2N1, GNAI3, SRCIN1, PRKN, RB1, DEPTOR, DKK1, SPRED1, HMGCR, LTB4R2, URI1, FKBP15, BAX, INSM1, ENPP1, FOXA2, IGBP1,
C1QL4, WEE2, MYADM, GRM7, HTR1B, MASTL, DUSP6, INHA, GALR3, YWHAB, PTPRC, DUSP3, PPEF2, HHEX, FOXM1, TMEM132D, BDKRB1, RIMBP2, SIRT2, GPS2, IRS2, BDKRB2, NHERF1, TGFB1, GRM2,
PSEN1, SFRP2, SMYD3, PER1, TSKS, PRKDC, ABL1, SH3RF2, NUP62, STRAP, GMFB, KIRREL2, TNIP1, HRH3, RGS2, DBNDD2, GALR2, PTPN6, CEP43, INCA1, RGS4, SEMA4D, TAOK3, PRDX3, NLRP6,
ELL, SPINK1, DNAJA1, CMYA5, SPRED3, PTPN2, KLF4, SMPD1, PPP2CA, PPP1R37, DMD, UBN1, MYO1D, TIPRL, DVL1, TFAP4, NF1, RACK1, EDN1, PPP1R15A, SH3BP5, ENG, TMEM225, CD109, GRM8,
UBE2B, ATXN7, PARD3, SMAD3, TNF, FKBP1A, GCKR, DUSP14, PMEPA1, PBLD, DUSP19, PCDH11X, CDKN2D, MLLT1, FABP4, SLIT2, P2RY13, DAG1, WNK1, P2RX7, ITGB1BP1, CBLC, CAMK2N2, CD300A, PINK1,
SFRP5, ARFGEF3, LYN, IQGAP1, PARK7, LIF, SNCA, DLG2, AMBP, CCR2, SAMSN1, YWHAG, PID1, SH2D4A, GPD1L, INPP5J, SOCS3, DUSP9, TGFB2, NR2F2, GADD45A, JUN, MEN1, PAFAH1B1, PTK6,
FLCN, TARDBP, RGS14, CTDSP1, NF2, MAPK8IP1, CISH, DDIT4, PRKRIP1, PAK2, HYAL2, CAV3, APLP1, GSK3B, GBA1, DUSP26, RNF149, HTR1E, PTPRJ, BMP7, FKTN, PKIA, F2RL1, DAB2IP, HSPB1,
SFRP1, ZCCHC9, GPATCH2, KIRREL1, PDGFA, SOCS5, RAPGEF1, SOCS2, PSEN2, SIRT1, PRKAR2A, PRKAR1A, INPP5K, GABBR1, SLC7A14, PRKCD, PYDC1, LMTK3, AKT1S1, CHP1, SPRY4, DNAJC3, DUSP8, MARF1, PDE4D,
AHSG, GADD45G, RANBP2, PDCD4, PDPK1, ATXN1, ANKRD26, ZNF675, LRRK1, ELFN1, NCK2, OPRM1, LAX1, PPP1R27, DMTN, DUSP16, MISO1, PRKAR1B, PIK3IP1, AKAP6, DUSP1, CDKN1A, RANBP9, MLXIPL, GSTP1,
HEXIM1, NDRG2, EPHA1, TESC, LPCAT1, DUSP22, PRKAG2, LRRK2, TRIB3, LATS2, SPOCD1, PTPA, GRXCR1, TBC1D10C, PTPN1, PAQR3, LRP6, HIPK3, LMO3, NCOR1, PRKCZ, SORL1, TNFAIP3, CRIPAK, AKT1,
STK38, MARVELD3, CASP3, MICAL1, AJUBA, CDKN2B, CCNB1, PRR5L, BAG4, DUSP2, APOC1, WWTR1, ILK, GALR1, IMPACT, GNAI2, NTF3, NPY2R, ZMYND11, DNAJC10, SMAD7, PPP1R1B, DACT1, NLRP12, MVP,
PCIF1, SYTL2, MYC, ZBED3, VRK3, SFI1, DUSP5, DRD4, ZFYVE28, DUSP10, PPP2R1A, CRY2, GSK3A, UCHL1, DRD3, NTRK3, CEBPA, WDR81, CTDSP2, MYOCD, PPP1R1A, ELFN2, MACROH2A1, GPR87, GADD45B,
SPRY1, CACTIN, FOXO1, CD2BP2, CSRNP3, DNAJC15, NPM1, APC, XDH, GMFG, PDE2A, INHBA, ZGPAT, PDGFB, KNL1, IL1B, BAK1, PPP4R4, TRIB2, SPRED2, PRNP, MPHOSPH10, ADRA2A, PKMYT1, EGLN1,
PPIF, CIB1, LATS1, TWIST1, CDKN2A, DLG3, PAX6, PPP1R35, BIRC3, PRPSAP1, IL2, SSTR4, IRAK3, PKIB, NIBAN1, PYCARD, HRH4, TLR4, FKBP1B, TAF7, ANKLE2, CDKN1C, CNST, PPP1R26, ADAR,
ASH1L, PALM, NOG, CNKSR3, TARBP2

Set: negative regulation of phosphate metabolic process
Any process that stops, prevents, or reduces the frequency, rate or extent of the chemical reactions and pathways involving phosphates. (Gene Ontology, GO_0045936)
Link: http://amigo.geneontology.org/amigo/term/GO:0045936
